SLR 20
Homo sapiens, Enrichr library DepMap CRISPR GeneDependency CellLines 2023

Set type: genes whose CRISPR knockout reduces the fitness of a cancer cell line
Resource: https://depmap.org/

Genes (545):
AARS2, ACSL3, ACSL4, ADAT2, ADAT3, ADSS2, AGAP9, AGO2, AGPAT2, AHCYL1, AIFM1, ALG10B, ALG6, ALG8, ALX3, AMFR, ANAPC13, ANKRD11, ANKRD52, ARF1, ARHGEF7, ARID2, ARMC5, ARPC2, ASCC3,
ASH2L, ATAD5, ATG9A, ATIC, ATP2B1, ATP5ME, ATP5MG, ATP5PF, ATP5PO, ATP6V0A1, ATPAF2, ATXN10, ATXN7L3, AURKAIP1, BAP1, BARD1, BCAP31, BCS1L, BET1, BIRC6, BMPR1A, BRAP, BRAT1, BTAF1, C18ORF21,
C19orf25, C1D, C1QBP, C9orf78, CA5A, CAD, CAMLG, CAND1, CCDC137, CCP110, CDC42SE1, CDH2, CDIN1, CDK5RAP3, CDS2, CEP55, CEP85, CEP97, CEPT1, CERS2, CFAP410, CHTF18, CHTF8, CHTOP, CIMAP3,
CIT, CNN2, CNOT11, CNOT4, COA5, COA6, COA7, COASY, COG2, COG5, COQ7, COX11, COX15, COX19, COX4I1, COX5B, COX6B1, COX6C, COXFA4, CPD, CREBBP, CSH2, CSK, CTAGE9, CTNNA1,
CTRB2, CTXN1, CWC25, CYB5B, CYC1, CYP4F2, DARS2, DCPS, DDX28, DERL2, DHODH, DHX29, DHX35, DICER1, DLD, DLST, DNAJB12, DNAJB6, DNAJC2, DNAJC21, DNLZ, DOLK, DOLPP1, DPH1, DPH2,
DPH5, DPH6, DPY30, DSCC1, EARS2, ECSIT, EDC4, EEFSEC, EHMT2, EIF3K, EIF5AL1, ELF2, ELMO2, ELOF1, EMC1, EMC2, EMC4, ENO1, EPG5, ERAL1, EXOC2, EXOC4, EXOC8, FAF2, FAM50A,
FARS2, FCHO2, FERMT2, FLII, FPGS, FUBP1, FZR1, G6PD, GART, GATB, GATC, GCSH, GET1, GFM1, GFM2, GLRX5, GLUL, GOLGA6D, GOLGA8R, GOT2, GPATCH1, GTF3C6, GTPBP10, GTPBP8, H2AC7,
HAPLN2, HARS2, HEATR3, HEMK2, HEXIM1, HIGD2A, HNF1B, HNRNPA1, HNRNPA1L2, HNRNPA2B1, HRAS, HSD17B10, HSF1, HSPA14, HUS1, IBA57, IDH3A, ILK, IMMT, IMPDH2, INTS10, INTS14, INTS15, IPO5, IREB2,
ISCA1, ITGAV, ITGB5, JMJD6, KATNB1, KDM1A, KDM8, KGD4, KIF14, KIF2A, KPNA2, KRABD5, KRAS, KRTAP10-9, KRTAP5-1, KRTAP5-3, KRTAP9-6, LAMTOR4, LARS2, LCE1B, LCMT1, LEMD2, LENG1, LGALS9, LIAS,
LIG1, LIPT1, LLPH, LRRC37A2, LSM12, LUC7L2, MANF, MATR3, MBTD1, MBTPS2, MCMBP, MDH2, MED15, MED24, MED7, MESD, METTL1, METTL17, MGAT1, MICOS10, MIPEP, MIX23, MLX, MMGT1, MNT,
MPRIP, MRE11, MRM2, MRPL12, MRPL13, MRPL14, MRPL15, MRPL16, MRPL17, MRPL18, MRPL2, MRPL22, MRPL23, MRPL24, MRPL28, MRPL3, MRPL40, MRPL42, MRPL46, MRPL47, MRPL48, MRPL50, MRPL54, MRPL58, MRPL9,
MRPS15, MRPS17, MRPS18B, MRPS18C, MRPS2, MRPS25, MRPS26, MRPS27, MRPS28, MRPS30, MRPS35, MRPS6, MRPS7, MRPS9, MSL1, MTERF3, MTF1, MTFMT, MTG1, MTHFD1, MTIF2, MTRF1L, MXRA7, MYBL2, NAA35,
NACA2, NAMPT, NCKAP1, NCOA4, NDE1, NDUFA1, NDUFA10, NDUFA2, NDUFA3, NDUFA5, NDUFA6, NDUFA8, NDUFA9, NDUFAF3, NDUFAF4, NDUFAF7, NDUFB11, NDUFB2, NDUFB4, NDUFB5, NDUFB6, NDUFB8, NDUFC1, NDUFS1, NDUFS2,
NDUFS7, NDUFV1, NDUFV2, NFATC2IP, NFRKB, NFYA, NIPBL, NME6, NMNAT1, NR2C2AP, NSD1, NSMCE1, NSMCE2, NSUN4, NUP58, NXT1, ODR4, OR1E2, OR4N2, OR6C6, ORC3, OSBPL9, OST4, PAGR1, PAK2,
PAN2, PARS2, PAXIP1, PC, PCM1, PCNT, PDCD6, PDSS1, PEX1, PEX6, PFAS, PGRMC2, PHF12, PI4KB, PIH1D1, PIK3R4, PITRM1, PMVK, PNISR, PNKP, POC1A, POLE3, POLE4, POLG, POLR1G,
POLR2M, POM121, PPP1CC, PPP2R2A, PPP6C, PPP6R3, PRORP, PRPF39, PRUNE1, PSMG1, PTAR1, PTBP1, PTCD1, PTK2, PTTG1, QRSL1, RAB10, RAB18, RAB3GAP2, RAB6A, RAB7A, RANBP1, RARS2, RB1CC1, RBBP7,
RBM18, RCC1L, RCOR1, REV3L, RFK, RHOA, RIC8A, RIF1, RNASEH2A, RNASEH2C, RNF11, RPIA, RPP25L, RPUSD4, RRAGA, RRAGC, RTN4IP1, RTRAF, SAMD4B, SCAF4, SCYL1, SDHAF2, SDHB, SEC62, SELENOI,
SEPHS2, SEPSECS, SEPTIN2, SHOC2, SIMC1, SIRT1, SLC25A26, SLC25A38, SLC39A10, SLC3A2, SLC4A7, SLC7A5, SLIRP, SMARCA4, SNRNP48, SOCS3, SOWAHC, SP1, SPATA31A7, SPRING1, SPTLC2, SPTSSA, SREBF1, SREBF2, SREK1,
SRPK1, SRRD, SRRM2, SSBP1, SSBP3, STEAP3, STK11, SUPT20H, SVBP, SYNCRIP, TACC3, TADA1, TADA2B, TAF11, TAF13, TAF5L, TAF6L, TAFAZZIN, TAX1BP3, TBC1D20, TEAD1, TEDC1, TEFM, TEN1, TFB1M,
TFG, TFPT, TGIF2, THRAP3, THUMPD1, TKT, TLN1, TMCO6, TMEM242, TMEM41A, TMEM41B, TMX2, TPRKB, TRAF2, TRIM33, TRIT1, TRMT10C, TRMT61A, TRNAU1AP, TRUB2, TSPYL5, TUBD1, TUBE1, TWNK, TXNDC17,
TXNRD1, TYRO3, UBA5, UBA6, UBE2G2, UBE2S, UBE2V1, UBIAD1, UFC1, UFL1, UFM1, UMPS, UNC50, UQCR10, UQCR11, UQCRB, UQCRQ, UTP14A, VCF2, VCL, VEZT, VPS16, VPS36, VPS45, VPS52,
VPS54, WARS2, WDR4, WDR73, WWTR1, XRCC2, XRCC4, YME1L1, YPEL3, ZBTB7A, ZC3H13, ZFC3H1, ZFX, ZNF217, ZNF273, ZNF468, ZNF479, ZNF511, ZNF658, ZNHIT1
